endomembrane system organization
Arabidopsis thaliana, Gene Ontology annotations

A process that is carried out at the cellular level which results in the assembly, arrangement of constituent parts, or disassembly of the endomembrane system.

Identifier: GO:0010256
Synonyms: endomembrane organization; endomembrane system organisation
Parent terms: is a cellular component organization
Child terms with annotated genes: nuclear envelope organization (11); plasma membrane organization (8); endoplasmic reticulum organization (42); Golgi organization (36); endosome organization (14)
Aspect: biological process
Evidence codes: IBA biological aspect of ancestor; IEA electronic annotation; IGI genetic interaction; IMP mutant phenotype; ISS sequence or structural similarity

Genes annotated directly (9):
- DMP1 (transmembrane protein, putative (DUF679 domain membrane protein 1)): acts upstream of or within, IMP PMID:22530652 | involved in, IBA
- FAB1A (1-phosphatidylinositol-3-phosphate 5-kinase FAB1A): acts upstream of or within, IGI with FAB1B PMID:21173023 | involved in, IEA
- FAB1B (phosphatidylinositol-4-phosphate 5-kinase family protein): acts upstream of or within, IGI with FAB1A PMID:21173023 | involved in, IEA
- KMS1 (SNARE associated Golgi protein family): involved in, IMP PMID:21294794; IBA
- KMS2 (vacuole membrane-like protein): involved in, IMP PMID:21294794; IBA
- LAG1 (TRAM, LAG1 and CLN8 (TLC) lipid-sensing domain containing protein): involved in, IMP PMID:21666002
- LAG13 (LAG1 longevity assurance-like protein): involved in, IMP PMID:21666002
- LOH2 (LAG1 homologue 2): involved in, ISS
- MUR3 (Exostosin family protein): acts upstream of or within, IMP PMID:15863516

Genes annotated directly: involved in, ISS; IBA (9):
AT4G24310, AT1G09157, DMP2, AT5G27370, DMP7, AT3G02430, DAU2, AT5G46090, AT4G18425

Further genes annotated to more specific terms (103):
VPS60.1, RTNLB3, GC4, AT3G52760, AT4G16444, AT3G29070, p24beta2, GFA2, AT1G73430, AT3G22845, BTI2, UBP11, NAI1, AT2G03040, AT1G21790, SYP41, RTNLB13, SYTA, AT2G24330, AT2G03290, AT4G21450, AT2G04940, VPS2.1, HIT1, delta-ADR,
SEC22, AT5G52270, EYE, AT3G10350, AT4G12590, AT1G72960, SNF7.1, AT4G24330, AT1G09580, AT5G11980, AT4G02030, AT1G57620, APG9, AT5G20200, GDAP1, VHA-A, BTI1, AT1G26690, MVP1, SERK1, HIR2, BTI3, AT4G24840, AT5G49945, AT1G20110,
emb2731, TUF, AT1G31780, AT1G69460, AT3G04830, AT5G63220, AT4G05060, MAMI, UBP10, GC2, AT1G09330, AT5G51510, AT5G11560, VPS60.2, VPS11, RHD3, AT4G31430, NMD3, AT1G12470, ERMO2, GRV2, AT1G01910, UBP9, PVA12, AT1G15130,
AT5G03345, AT5G60730, SYP43, AT2G23830, p24delta5, GC1, VAP27-2, SKD1, NSF, VPS20.2, SYP42, AT5G47180, SNF7.2, AT4G00170, AT1G51270, RL2, VPS20.1, GC6, VPS24.1, VAP27-1, AT4G31080, AT5G46560, AT3G10780, NUP1, AT5G28220,
AT1G14010, AT5G07960, AT2G36300
